Organism: Homo sapiens
Source: Harmonizome dataset DGIdb Drug Targets 2026
Set type: drug
Association: protein-drug associations by data aggregation and curation
Measurement: association by data aggregation

Genes (7):
ALAS1, FECH, ATP7B, CYP2B6, TNF, SLCO1B1, CYP3A4

Gene set: ETHAMBUTOL HYDROCHLORIDE
Link: https://dgidb.org/results?searchType=drug&searchTerms=ETHAMBUTOL HYDROCHLORIDE
